Corynebacterium jeikeium K411: curated Gene Ontology annotations
Source: UniProt-GOA
Evidence codes: ISS sequence or structural similarity

propionate catabolic process (biological process, GO:0019543)
- acn (Aconitate hydratase A): involved in, ISS

regulation of DNA-templated transcription (biological process, GO:0006355)
- acnR (HTH-type transcriptional repressor AcnR): involved in, ISS

tricarboxylic acid cycle (biological process, GO:0006099)
- acn: involved in, ISS

2-methylisocitrate dehydratase activity (molecular function, GO:0047456)
- acn: enables, ISS

4 iron, 4 sulfur cluster binding (molecular function, GO:0051539)
- acn: enables, ISS

DNA binding (molecular function, GO:0003677)
- acnR: enables, ISS

aconitate hydratase activity (molecular function, GO:0003994)
- acn: enables, ISS

mRNA 3'-UTR binding (molecular function, GO:0003730)
- acn: enables, ISS

mRNA binding (molecular function, GO:0003729)
- acn: enables, ISS

magnesium ion binding (molecular function, GO:0000287)
- acnR: enables, ISS
